Organism: Rattus norvegicus
Source: miEAA, miRBase Seed family mature

microRNAs (1):
- rno-miR-3553

microRNA set: AGUGAAU
